Set: Top 500 down genes for SARS-CoV-2 infection in Rhesus macaques at Group 2 dose in PBMCs at 7 DPI from GSE156701
Species: Homo sapiens
Database: Enrichr library COVID-19 Related Gene Sets 2021
Study: GSE156701
Set type: gene sets from coronavirus studies: infection signatures, host interactors and screen hits
Resource: https://maayanlab.cloud/covid19/

Genes (461):
SLC19A1, PPP3R1, TCP11L2, ARRB2, ZNF8, PHTF1, APBB2, UBA52, MMP10, FAM131A, IRAK1, NPL, BRI3, PLK3, FKBPL, TMEM179B, PPP1R9B, TLR9, TSLIG3C, CD14, UPB1, MSRB1, UNC80, ARRDC4, SAMD8,
PLCG2, TUBA8, NEK6, CYSTM1, PRDX6, PDLIM1, NFASC, CDIPT, BCL3, MAD1L1, TMEM59, MAP3K11, NFYC, CNOT8, ARG2, CGREF1, DUSP5, DNAJB1, SRI, ZNF688, NFKBIE, NFKBID, HCK, TM7SF3, RASD1,
PWWP2A, TRAPPC5, TMEM54, SLC35E1, APPL2, FCRL3, DDIT4, GTF3C5, EIF1, CD300LD, GATM, SS18L2, KRT18, ADK, TSPAN33, GDF15, PPM1D, NR1H2, CHST11, PPBP, ACOX2, SMAGP, CREG2, SERP1, YTHDF3,
TMEM81, ZSWIM4, SOBP, TMED4, ZFX, HLX, SIGLEC10, TYROBP, TBL1X, PLCB2, PDLIM7, SH3BP5, WSCD1, CETP, TUBB3, KCTD7, NECAP1, GAS2L3, ICAM3, OPHN1, RAB32, LAT2, CYSLTR2, ARF4, GALNS,
ANXA3, CTSZ, HOMER3, SNX18, NINJ2, RNF135, PACSIN2, JTB, PRDX5, TFEB, CCDC125, HOPX, BCAR3, BID, CNR2, LMNB1, GPR135, TXNL4B, UCK1, TGIF2, ZFP36L2, MGLL, TESK1, OPN3, KLHL2,
ZNF394, IFITM3, FAM110C, FUCA1, H6PD, KAZN, TMEM127, FOXN3, THAP3, RAB11A, RBPMS2, PAK1, AKAP8L, PER1, CNST, SRPK2, GABARAP, GTF2B, SLC25A19, SNN, YPEL2, AKT1, RYBP, CLTB, TTC9C,
ACTG2, POLR2D, P2RX1, FCRLB, TPPP, TXNIP, NFAM1, CCSER1, UBL7, CANT1, PTK2, VASP, SIRT7, ATP6V0B, CXXC5, REEP3, ETV6, CHMP2B, CDS2, IL1B, RNF130, RAMP2, GSN, ZNF843, BBC3,
KLHL36, TLE1, RNASEK, FTH1, CTBS, JUND, TMEM175, ESAM, IFRD1, FAM167B, STARD10, PPM1L, CLPTM1L, HMOX2, TUFT1, SERPINE2, PPP1R12B, GAB2, CD46, TBC1D20, TEX261, ALAS1, IGF2BP3, GLIPR1, HRK,
PELI1, TALDO1, FAM43A, SLC15A3, LRIF1, TGIF1, MAST4, UCMA, MAP3K14, PARD6A, FOXD1, FCGRT, ZNF354B, CEBPB, NEIL1, UBALD2, SLC25A29, ISCU, ZNF540, SLC23A1, MMP23B, GALNT1, TMEM205, KLHDC8A, CELA2A,
FOS, FTL, IL33R, ARPC1A, KCTD21, ABHD5, GLIS3, CAMKK2, DUSP1, ITLN1, CDC50A, IL27RA, BAD, CHST2, BNIPL, KDM4B, KLHL25, OSBPL2, HOXC4, CASS4, ELFN2, TLE3, TMEM41A, HIC2, VRK3,
NIPA2, KATNBL1, A4GALT, RAB5C, SESN1, CHIC2, ADORA2B, DOCK6, TAS1R3, KBTBD7, ZNF221, IFNGR1, CCNB1IP1, MSC, PDGFB, TAF12, RNF169, DRAM1, DEDD2, TRIM11, DOK3, RALB, FAR2, BTG1, RAB11FIP4,
TBC1D14, HERPUD1, CCL4, S100A1, MEF2D, MID1IP1, IVNS1ABP, CRTC2, DHRS7, DOT1L, IL1R2, CDKL5, PPP3CA, ZNF358, CATSPERG, ARL10, EBI3, AGO4, CPEB3, ADAT3, PF4, USE1, PLEKHJ1, MAP1LC3A, GNG7,
CFD, ZC3H12A, IFT57, MARK2, HSPB1, HOXB6, METRNL, TCTN1, DGAT2, WBP1L, FURIN, EYA3, FNBP1L, FOSL2, CSGALNACT1, RNASET2, CCM2, LAPTM4A, LYL1, ANKRD2, MAP1LC3B, TSC22D3, JUNB, RSPH9, KCNK12,
SHISA8, ZNF581, PLA2G7, TPD52L2, COX6B2, MKNK2, NCK2, NCF4, FKRP, BIK, TEX2, KCTD12, ABHD12, LYN, PNRC1, ADAM19, MAN2B1, ALKBH5, SLC5A3, HDAC5, ZNF853, HEXIM2, EGFL8, ABLIM2, RIN3,
GLUL, SERF2, BCL10, TMEM154, GNB2, TNNI2, GPSM3, NR2F6, KCNG2, ZNF775, PF4V1, PELI2, EIF1B, SHCBP1, BANP, VKORC1, SIGLEC5, EMC6, PTTG1IP, CD59, TPRG1L, TRMT112, SH2B2, S100A13, RDH12,
ARHGAP27, NRBF2, BACH1, ARHGAP39, PCDH17, COL18A1, MIB2, AIF1, FCGR2B, TSPAN7, SNAP23, IL1RAP, TMUB1, MMP28, ZBTB34, VPS37B, EGLN1, EFR3B, GADD45G, SAT1, RAB4B, PTAFR, TPST1, PLEKHO1, SKIL,
CCDC28A, ALOX5AP, RAB6A, MAPK3, CABLES1, CHFR, NFKBIA, ARHGAP6, EHD3, BASP1, HSPH1, SETD9, CEP164, JDP2, LST1, TAGLN, SDF2, NCR3, NDUFAF6, ALCAM, CYBRD1, SYK, SHC2, TUBB4A, GP9,
KIAA0513, WDR83OS, ICAM4, FADS2, KDM4E, AKT3, STX3, NTNG2, DAZAP2, AMOTL2, IRF8, MSL1, OXSM, PLTP, SLC35E3, SPP1, SLC31A2, GRB2, RGL2, TLE4, ENTPD1, FAM174B, ARID3B, RASSF2, LAMP2,
RHOQ, PAWR, CRB3, CRK, NMNAT3, SERTAD1, MMP25, TSEN34, DNASE1L3, KIAA2013, EGFL7
